# shortened life span WBPhenotype:0001171

Organism: Caenorhabditis elegans
Source: WormEnrichr library RNAi Phenotypes WormBase 2018
Set type: genes associated with a phenotype

Genes (443):
blmp-1, cox-5B, gei-4, rbm-39, Y5H2A.4, sptf-3, ufd-1, aak-1, acdh-1, F37C4.4, tps-2, M57.2, wdr-48, gld-1, lsm-4, ntl-3, vps-36, par-5, vps-24, M117.3, sbp-1, pie-1, rif-1.2, B0336.7, set-19,
sphk-1, pdhb-1, let-522, C29F9.2, mboa-1, let-92, top-1, mex-5, xbp-1, atfs-1, lsm-7, dcn-1, hgap-2, klo-2, his-27, gdi-1, set-14, lbp-9, asp-3, ire-1, act-4, pyk-1, rcq-5, hif-1, rpn-8,
atg-18, B0464.6, rab-1, pbs-5, smn-1, ints-1, rpn-7, abu-9, pod-2, atp-3, sknr-1, tpi-1, his-73, let-502, mxl-2, lys-1, lin-44, dnj-14, pcf-11, agef-1, pals-22, set-25, pqn-96, set-32, adt-2,
lin-40, rhi-1, ubh-3, Y47G6A.18, ckr-2, dpy-27, bud-31, F59B2.8, tlf-1, daf-12, pdp-1, skr-1, M01G12.6, fat-7, pyc-1, T19B10.2, dve-1, cdr-4, vhp-1, cbp-1, elo-5, taf-1, ptp-2, unc-51, his-6,
rpt-2, rgs-5, glf-1, bus-8, mag-1, ain-1, srh-20, daf-16, hsp-60, atg-3, cel-1, sacm-1L, rol-3, calu-1, dnj-21, sdc-2, F33H2.8, his-63, gad-3, daf-18, set-6, npp-3, his-49, tps-1, old-1,
abu-14, his-42, ccnk-1, set-22, cst-1, pugs-2, mep-1, gsk-3, prdx-2, gst-5, Y61A9LA.12, skn-1, rpi-1, atf-6, set-1, cul-3, pqn-2, abu-4, set-17, lgg-1, smk-1, hpo-31, unc-60, tbp-1, his-32,
sdhb-1, lmn-1, npl-4.2, rpn-9, gtf-2F1, his-9, lin-23, vps-34, kin-20, amx-3, mpk-1, pqn-54, mes-4, ncbp-2, paa-1, phb-2, apy-1, his-45, sir-2.1, ptr-23, his-25, rpn-1, laf-1, isw-1, cah-3,
ubxn-4, unc-52, sca-1, algn-2, eat-2, pkc-3, ndc-80, let-653, ccdc-55, his-13, jmjd-3.3, rpn-10, tomm-22, lem-2, lpr-5, npl-4.1, eif-1.A, ftt-2, his-71, cul-4, mtm-3, B0205.10, cup-4, mcm-2, trx-1,
pqn-76, cul-6, mdt-26, F52C6.2, aakb-2, mek-2, wwp-1, acs-20, exc-14, let-765, atg-7, rpt-1, abu-7, F56A4.3, pbs-3, set-30, arl-8, timm-17B.1, cdk-12, pas-1, eat-3, pigb-1, C14A4.9, rpn-2, abu-5,
W03C9.5, wip-1, F40C5.2, pbs-2, cup-5, ulp-1, cox-5A, his-69, pgl-1, pdhk-2, pola-1, pgl-2, pbs-4, kin-10, tin-44, npp-2, spr-5, D1069.3, pbs-7, sesn-1, aak-2, chc-1, pha-4, copb-2, mgrn-1,
ddl-2, snap-1, pqn-91, hpo-15, abu-11, ddl-1, wrn-1, uba-1, rpt-6, rbr-2, met-1, prdx-3, bckd-1A, phb-1, let-711, abu-2, icl-1, Y41D4B.4, set-18, rbx-1, vps-16, rsr-2, lipl-4, Y77E11A.7, ccr-4,
tbcd-1, bus-4, ama-1, lbp-8, F48E8.3, mvk-1, pek-1, ubql-1, mlt-3, cit-1.2, pat-3, set-5, xpo-1, ife-2, rpn-6.1, arl-3, klo-1, nlp-7, spl-1, eif-2beta, scl-1, rab-7, elt-2, vps-37, scd-1,
C34C12.1, ckr-1, srd-42, lbp-6, sftb-1, nstp-3, pqn-79, lsd-1, lgc-26, lgg-3, tdp-1, mdt-15, R12B2.13, lbp-4, vrk-1, cox-4, set-3, enol-1, ada-2, dld-1, old-2, nhr-49, F49C5.3, hmg-1.2, pps-1,
agmo-1, set-20, gtf-2E2, jmjd-5, sam-4, sbds-1, cua-1, rpt-4, F40G12.7, set-8, acdh-12, his-59, cyp-42A1, eif-1, amx-1, clec-178, cdr-6, ttll-12, nipi-3, his-17, pnk-1, mcp-1, ins-7, lgg-2, ogdh-1,
srw-111, gsp-1, gst-10, npr-35, cst-2, frh-1, fat-6, his-2, tbc-7, ubq-1, F45G2.8, pas-6, cacn-1, vps-22, rab-5, dxbp-1, lin-45, Y92H12BL.5, rpt-3, ubq-2, pqn-90, set-23, glod-4, Y43F4A.4, set-12,
snap-29, R12B2.6, set-10, uggt-1, vps-33.1, pdha-1, hrpu-1, let-363, bec-1, his-66, par-6, hsf-1, aakb-1, hsp-6, hpk-1, rpt-5, pqn-78, pbs-6, lys-2, F15E6.6, Y73F8A.20, jmjd-1.2, gsa-1, cbp-3, bus-8A,
cul-1, cdt-1, C26B9.3, vps-20, his-40, ubh-1, ubl-5, abu-8, pck-1, slcf-1, mdh-2, fasn-1, ifg-1, set-11, timm-23, rpn-11, tag-266, alg-2, skr-2, pgl-3, gars-1, abu-1, rpn-12, pcm-1, cbp-2,
arf-5, mre-11, cah-4, his-55, pals-25, usp-48, snrp-200, gcn-2, B0464.9, Y47H9C.9, ima-3, Y65B4A.2, pas-5, rpn-3, cdgs-1, F32A11.1, aip-1, lin-59
